Organism: Caenorhabditis elegans
Source: WormEnrichr library Coexpression Predicted GO Biological Process 2018
Set type: genes predicted for the term from their co-expression with genes already linked to it

Genes (180):
ace-3, acy-1, acy-3, aex-3, apb-1, apl-1, apm-1, asd-2, atgp-1, avr-14, bicd-1, blmp-1, C04F12.8, C17H11.6, C36E6.2, cal-5, ccb-1, cdd-1, cdk-14, ceh-18, ceh-48, ceh-88, chw-1, clip-1, cmd-1,
cog-1, crtc-1, csnk-1, cwn-2, daf-16, daf-19, dbl-1, deb-1, dep-1, dhcr-7, dlk-1, dpy-31, dsh-1, dyc-1, dyf-6, eat-16, eff-1, efn-2, egl-13, egl-15, egl-19, egl-30, egl-44, egl-9, elt-3,
elt-6, exc-5, F11E6.8, F35H10.10, F40F9.10, F43B10.1, F44A2.5, feh-1, fkh-9, fos-1, frm-1, frm-2, frm-3, ftt-2, fut-8, gar-3, gcy-34, gid-2, gldi-7, goa-1, hif-1, his-71, hlb-1, hlh-30, iff-2,
ins-1, jmjd-3.1, jph-1, kgb-1, kin-2, kin-20, kin-29, kin-36, klf-3, ldb-1, lin-1, mab-31, marc-4, mca-2, mec-2, mef-2, mup-2, mvk-1, nac-3, nhr-3, nhr-31, nhx-5, nlg-1, nsy-4, obr-3,
pac-1, pat-12, pat-2, pat-4, pkc-1, pkc-2, plc-1, pmk-3, pptr-1, pros-1, ptb-1, pxf-1, R12E2.11, ras-1, rcan-1, rei-2, rfip-1, rgs-1, ric-3, rpl-11.2, rps-21, rrc-1, sad-1, saeg-1, sdpn-1,
sek-1, sel-7, sem-4, set-30, shn-1, slc-25A10, smp-1, snf-11, sng-1, snt-1, soc-2, sup-12, sup-37, svh-2, svh-5, syd-2, tag-343, tnc-2, tni-1, tni-4, tnt-3, tnt-4, toca-1, tpa-1, tsp-15,
twk-13, twk-18, uig-1, unc-103, unc-112, unc-115, unc-129, unc-29, unc-36, unc-41, unc-43, unc-6, unc-68, unc-70, unc-82, unc-83, unc-87, unc-96, unc-97, vab-3, vab-8, vab-9, vha-10, vha-14, vha-2,
vha-5, wht-1, Y42A5A.1, Y67D8C.9, ZC190.4

Gene list: ERBB signaling pathway (GO:0038127)
